# MRPS12

Organism: Homo sapiens
Source: miEAA, miRTarBase mature

microRNAs (2):
hsa-miR-124-3p, hsa-miR-615-3p
